Organism: Homo sapiens
Source: Probes & Drugs

Targets (10):
- ALDH1A1 (aldehyde dehydrogenase 1 family member A1): biochemical pActivity 4.8
- CASP1 (caspase 1): biochemical pActivity 5.9
- CASP7 (caspase 7): biochemical pActivity 5.8
- GAA (alpha glucosidase): biochemical pActivity 4.62
- GLA (galactosidase alpha): biochemical pActivity 4.5
- HPGD (15-hydroxyprostaglandin dehydrogenase): biochemical pActivity 4.55
- HSD17B10 (hydroxysteroid 17-beta dehydrogenase 10): biochemical pActivity 5.4
- KDM4E (lysine demethylase 4E): biochemical pActivity 5.5
- LMNA (lamin A/C): biochemical pActivity 4.75
- SMN1 (survival of motor neuron 1, telomeric): biochemical pActivity 4.95

Compound: PD228208
